GOBP_REGULATION_OF_SYSTEMIC_ARTERIAL_BLOOD_PRESSURE
Mus musculus, MSigDB 2026.2.Mm, GO biological process

regulation of systemic arterial blood pressure

Exact source: GO:0003073

Members (132):
- Ace (angiotensin I converting enzyme)
- Ace2 (angiotensin converting enzyme 2)
- Ace3 (angiotensin I converting enzyme 3)
- Adamts16 (ADAM metallopeptidase with thrombospondin type 1 motif 16)
- Adm (adrenomedullin)
- Adm2 (adrenomedullin 2)
- Adora1 (adenosine A1 receptor)
- Adra1a (adrenergic receptor, alpha 1a)
- Adra1b (adrenergic receptor, alpha 1b)
- Adra1d (adrenergic receptor, alpha 1d)
- Adrb1 (adrenergic receptor, beta 1)
- Adrb2 (adrenergic receptor, beta 2)
- Adrb3 (adrenergic receptor, beta 3)
- Agt (angiotensinogen)
- Agtr1a (angiotensin II receptor, type 1a)
- Agtr1b (angiotensin II receptor, type 1b)
- Agtr2 (angiotensin II receptor, type 2)
- Ahr (aryl-hydrocarbon receptor)
- Anpep (alanyl aminopeptidase, membrane)
- Apln (apelin)
- Ar (androgen receptor)
- Arhgap42 (Rho GTPase activating protein 42)
- Asic2 (acid-sensing ion channel 2)
- Atp6ap2 (ATPase, H+ transporting, lysosomal accessory protein 2)
- Avp (arginine vasopressin)
- Avpr1a (arginine vasopressin receptor 1A)
- Avpr1b (arginine vasopressin receptor 1B)
- Avpr2 (arginine vasopressin receptor 2)
- Bbs4 (Bardet-Biedl syndrome 4)
- Bmpr2 (bone morphogenetic protein receptor type 2)
- Calca (calcitonin/calcitonin-related polypeptide, alpha)
- Camk2n1 (calcium/calmodulin-dependent protein kinase II inhibitor 1)
- Cartpt (CART prepropeptide)
- Cd36 (CD36 molecule)
- Chrm3 (cholinergic receptor, muscarinic 3, cardiac)
- Chrna7 (cholinergic receptor, nicotinic, alpha polypeptide 7)
- Comt (catechol-O-methyltransferase)
- Corin (corin, serine peptidase)
- Cpa3 (carboxypeptidase A3, mast cell)
- Crh (corticotropin releasing hormone)
- Cyba (cytochrome b-245, alpha polypeptide)
- Cyp11b2 (cytochrome P450, family 11, subfamily b, polypeptide 2)
- Cyp2j5 (cytochrome P450, family 2, subfamily j, polypeptide 5)
- Ddah1 (dimethylarginine dimethylaminohydrolase 1)
- Drd2 (dopamine receptor D2)
- Drd3 (dopamine receptor D3)
- Drd5 (dopamine receptor D5)
- Ece1 (endothelin converting enzyme 1)
- Edn1 (endothelin 1)
- Edn2 (endothelin 2)
- Edn3 (endothelin 3)
- Ednrb (endothelin receptor type B)
- Eng (endoglin)
- Enpep (glutamyl aminopeptidase)
- F2r (coagulation factor II thrombin receptor)
- F2rl1 (F2R like trypsin receptor 1)
- Fshr (follicle stimulating hormone receptor)
- G6pdx (glucose-6-phosphate dehydrogenase X-linked)
- Gja5 (gap junction protein, alpha 5)
- Gpr37l1 (G protein-coupled receptor 37-like 1)
- Gsk3a (glycogen synthase kinase 3 alpha)
- Hsd11b2 (hydroxysteroid 11-beta dehydrogenase 2)
- Ier3 (immediate early response 3)
- Kcnk3 (potassium channel, subfamily K, member 3)
- Kcnk6 (potassium inwardly-rectifying channel, subfamily K, member 6)
- Kcnn4 (potassium intermediate/small conductance calcium-activated channel, subfamily N, member 4)
- Kdr (kinase insert domain protein receptor)
- Kl (klotho)
- Klk1 (kallikrein 1)
- Klk1b1 (kallikrein 1-related peptidase b1)
- Klk1b11 (kallikrein 1-related peptidase b11)
- Klk1b16 (kallikrein 1-related peptidase b16)
- Klk1b21 (kallikrein 1-related peptidase b21)
- Klk1b22 (kallikrein 1-related peptidase b22)
- Klk1b24 (kallikrein 1-related peptidase b24)
- Klk1b26 (kallikrein 1-related petidase b26)
- Klk1b27 (kallikrein 1-related peptidase b27)
- Klk1b3 (kallikrein 1-related peptidase b3)
- Klk1b4 (kallikrein 1-related pepidase b4)
- Klk1b5 (kallikrein 1-related peptidase b5)
- Klk1b8 (kallikrein 1-related peptidase b8)
- Klk1b9 (kallikrein 1-related peptidase b9)
- Lvrn (laeverin)
- Manf (mesencephalic astrocyte-derived neurotrophic factor)
- Mas1 (MAS1 proto-oncogene, G protein-coupled receptor)
- Mcpt4 (mast cell protease 4)
- Mecp2 (methyl CpG binding protein 2)
- Mme (membrane metallo endopeptidase)
- Mrgprd (MAS-related GPR, member D)
- Nav2 (neuron navigator 2)
- Ncald (neurocalcin delta)
- Ndst2 (N-deacetylase/N-sulfotransferase (heparan glucosaminyl) 2)
- Nedd4l (neural precursor cell expressed, developmentally down-regulated gene 4-like)
- Nkx2-1 (NK2 homeobox 1)
- Nmu (neuromedin U)
- Nos3 (nitric oxide synthase 3, endothelial cell)
- Nox1 (NADPH oxidase 1)
- Nppa (natriuretic peptide type A)
- Nppb (natriuretic peptide type B)
- Nr2f2 (nuclear receptor subfamily 2, group F, member 2)
- Nr3c2 (nuclear receptor subfamily 3, group C, member 2)
- Ntsr1 (neurotensin receptor 1)
- Or51e2 (olfactory receptor family 51 subfamily E member 2)
- P2rx2 (purinergic receptor P2X, ligand-gated ion channel, 2)
- Pde1c (phosphodiesterase 1C)
- Piezo2 (piezo-type mechanosensitive ion channel component 2)
- Plcb3 (phospholipase C, beta 3)
- Postn (periostin, osteoblast specific factor)
- Prcp (prolylcarboxypeptidase (angiotensinase C))
- Prep (prolyl endopeptidase)
- Ptpn1 (protein tyrosine phosphatase, non-receptor type 1)
- Rarres2 (retinoic acid receptor responder (tazarotene induced) 2)
- Rasl10b (RAS-like, family 10, member B)
- Ren1 (renin 1 structural)
- Rhoa (ras homolog family member A)
- Rps6ka2 (ribosomal protein S6 kinase A2)
- Rrad (Ras-related associated with diabetes)
- Serpinf2 (serine (or cysteine) peptidase inhibitor, clade F, member 2)
- Slc2a5 (solute carrier family 2 (facilitated glucose transporter), member 5)
- Slc4a5 (solute carrier family 4, sodium bicarbonate cotransporter, member 5)
- Smtn (smoothelin)
- Sod2 (superoxide dismutase 2, mitochondrial)
- Spx (spexin hormone)
- Sucnr1 (succinate receptor 1)
- Tac1 (tachykinin 1)
- Tac4 (tachykinin 4)
- Tacr1 (tachykinin receptor 1)
- Tnf (tumor necrosis factor)
- Tnni3 (troponin I, cardiac 3)
- Tpm1 (tropomyosin 1, alpha)
- Trpv1 (transient receptor potential cation channel, subfamily V, member 1)
- Wnk1 (WNK lysine deficient protein kinase 1)
